Organism: Danio rerio
Source: Gene Ontology annotations
Aspect: biological process
Evidence codes: IDA direct assay; IMP mutant phenotype

Genes annotated directly (5):
- sack1fa (scaffolding CK1 anchoring protein Fa): acts upstream of or within, IMP PMID:39437839
- vtg1 (vitellogenin 1): acts upstream of or within, IMP PMID:31380595
- he1.2: acts upstream of or within, IDA PMID:19021768
- vtg3 (vitellogenin 3, phosvitinless): acts upstream of or within, IMP PMID:31380595
- gdpd5a (glycerophosphodiester phosphodiesterase domain containing 5a): acts upstream of or within, IMP PMID:29203233

Further genes annotated to more specific terms (2):
b4galt7, nod1

GO term: hatching
The emergence of an immature organism from a protective structure.
Identifier: GO:0035188
Parent terms: is a organism emergence from protective structure; part of multicellular organism development
Child terms with annotated genes: hatching behavior (2)
